Gene set: CAMOS syndrome ORPHA:83472
Species: Homo sapiens
Database: Enrichr library Orphanet Augmented 2021
Set type: genes associated with a disease
Resource: http://www.orphadata.org/

Genes (102):
SPDYE16, NXF1, FAM193A, POM121C, GIGYF1, SUGP2, USP36, SRRM2, TUBGCP6, EME2, BRD1, NUMA1, INTS3, CREBBP, ZNF687, CPSF7, SEC16A, EHMT1, SPEN, ZNF592, CCDC57, PILRB, PRPF3, DENND4B, GGA3,
CRAMP1, TET3, POLM, POGZ, MAML1, ZSCAN25, CHD8, CDAN1, SMCR8, BAZ2A, PRDM15, POM121, NFRKB, PROSER3, WASH5P, DIDO1, SUPT6H, EP400, NCBP3, BRD2, BRPF1, NUP214, CSNK1D, KLHDC4, ACIN1,
NBPF11, ZNF783, ZNF839, AKAP8, DIP2A, KANSL1, JRK, AP000347, FNBP4, SRCAP, GTF2IP20, ZNF646, SON, SETD5, TRIM66, KMT2D, CLK3, MCM3AP, SNRNP200, KDM2A, SF1, SETDB1, SETD1B, ZXDC, RBM33,
ZNF335, PRRC2B, CLK2, CCDC142, PHF8, ZBTB40, CELF1, CICP14, WDR73, EWSR1, ZNF276, DHX34, MAU2, ZNF142, ILF3, RPL32P3, ZZEF1, ZNF740, DDX39B, MZF1, PHF12, UVSSA, LENG8, DHX8, CABIN1,
SFSWAP, POLG
